Organism: Homo sapiens
Source: KEA3, HIPPIE library
Content: binding partners from HIPPIE

Interacting proteins (14):
DEFA5, EFNA1, EFNA2, EFNA4, EFNA5, EFNB1, FGR, FYN, GPHA2, HNRNPL, NGEF, PROC, RASA1, SRC

Kinase: EPHA6 (EPH receptor A6)
